transcription initiation at RNA polymerase II promoter
Rattus norvegicus, Gene Ontology annotations

A transcription initiation process that takes place at a RNA polymerase II gene promoter. Messenger RNAs (mRNA) genes, as well as some non-coding RNAs, are transcribed by RNA polymerase II.

Identifier: GO:0006367
Synonyms: transcription initiation from Pol II promoter; transcription initiation from RNA polymerase II promoter
Parent terms: is a DNA-templated transcription initiation; part of transcription by RNA polymerase II
Child terms with annotated genes: transcriptional start site selection at RNA polymerase II promoter (1); transcription initiation-coupled chromatin remodeling (56); RNA polymerase II preinitiation complex assembly (26); RNA polymerase II transcription initiation surveillance (19)
Aspect: biological process
Evidence codes: IBA biological aspect of ancestor; IDA direct assay; IEA electronic annotation; ISO sequence orthology; ISS sequence or structural similarity

Genes annotated directly (11):
- Gtf2f2 (general transcription factor IIF subunit 2): involved in, IDA PMID:7929273; IEA; IBA; ISO
- Cdk7 (cyclin-dependent kinase 7): involved in, ISS; IBA; ISO
- Ccnh (cyclin H): involved in, IBA; ISO
- Gtf2h2 (general transcription factor IIH subunit 2): involved in, IBA; ISO
- Gtf2h3 (general transcription factor IIH subunit 3): involved in, IBA
- Ercc3 (ERCC excision repair 3, TFIIH core complex helicase subunit): involved in, IEA; IBA; ISO
- Taf8l1 (TATA-box binding protein associated factor 8 like 1): involved in, IBA
- Med8 (mediator complex subunit 8): involved in, IBA
- Gtf2f1 (general transcription factor IIF subunit 1): involved in, IEA; IBA; ISO
- Polr2g (RNA polymerase II subunit G): involved in, IBA; ISO
- Gtf2b (general transcription factor IIB): involved in, ISS; IEA; ISO

Genes annotated directly: involved in, IEA (7):
- ENSRNOG00000064241
- Gtf2h5 (general transcription factor IIH subunit 5)
- LOC120103497 (general transcription factor IIH subunit 5-like)
- Taf11 (TATA-box binding protein associated factor 11)
- Taf11l1 (TATA-box binding protein associated factor 11 like 1)
- Taf6l (TATA-box binding protein associated factor 6 like)
- Taf7l (TATA-box binding protein associated factor 7-like)

Genes annotated directly: involved in, ISO (35):
Eloa, Elob, Eloc, Gtf2h1, LOC120098305, LOC134483117, LOC134483124, LOC134483125, LOC134483147, LOC134483148, LOC134483149, LOC134483161, LOC134483171, LOC134483182, LOC134483184, LOC134483213, LOC134483217, LOC134483230, LOC134483254, LOC134483256, LOC134483257, LOC134483481, LOC134483489, LOC134483490, LOC134483577,
LOC134483586, LOC134483598, LOC134483601, Polr2a, Polr2h, Polr2k, Polr2l, Polr2m, Taf1, Taf10

Genes annotated directly: involved in, IEA; IBA (4):
Gtf2e1 Gtf2e2 Gtf2a1l Gtf2a1

Genes annotated directly: involved in, IEA; ISO (12):
Ercc2, Maz, Polr2j, Polr2f, Taf6, Polr2e, Taf12, Taf7, Polr2d, Polr2i, Gtf2a2, Polr2c

Genes annotated directly: involved in, IBA; IEA; ISO (5):
Taf5, Taf4, Polr2b, Mnat1, Taf2

Further genes annotated to more specific terms (83):
Aicda, Apex1, Apobec1, Apobec2, Arid5b, Armc5, Ash2l, Atad2, Atad2b, Atf2, Brd7, Ctcfl1, Dpy30, Dr1, Egr1, Ep300, Esr1, Fam47a, Fam47e, Glyr1, Hemk2, Ints1, Ints10, Ints11, Ints12,
Ints13, Ints14, Ints15, Ints2, Ints3, Ints4, Ints5, Ints6, Ints7, Ints8, Ints9, Kat7, Kat8, Kdm1b, Kdm2a, Kdm5a, Kmt2a, Lcor, LOC102552474, Macroh2a1, Men1, Myocd, Noc2l, Nr3c1, Ogg1,
Pabpc1l, Padi2, Phf2, Ppp2ca, Ppp2r1a, Prmt3, Rbbp5, Rbm14, Rbx1, Sgf29, Sirt7, Slc25a2, Smarca4, Smarcb1, Smarcd1, Sphk2, Spi1, Taf13, Taf3, Taf8, Taf9, Tbp, Tet1, Tet2, Tet3,
Tp53, Trmt112, Usp21, Vps72, Wbp2, Wdr5, Zmpste24, Znhit1
